Phenotype: hypermyelination
Species: Rattus norvegicus
Database: Rat Genome Database, Mammalian Phenotype annotations
Description: increased myelin formation in a myelin sheath over all or part of an axon or fiber tract, usually resulting in a thicker myelin sheath
Identifier: MP:0010050
Synonyms: increased myelination
Parent terms: is a abnormal myelination

Genes whose perturbation gives this phenotype (1):
- Wfs1 (wolframin ER transmembrane glycoprotein): PMID:28860598
